# negative regulation of Arp2/3 complex-mediated actin nucleation

Organism: Dictyostelium discoideum
Source: Gene Ontology annotations
Aspect: biological process
Evidence codes: IBA biological aspect of ancestor; IDA direct assay

Any process that stops, prevents, or reduces the frequency, rate or extent of actin nucleation mediated by the Arp2/3 complex and interacting proteins.

Genes annotated directly (1):
- gmfA (ADF/cofilin-like domain-containing protein): involved in, IDA PMID:20517925; IBA

Identifier: GO:0034316
Parent terms: is a regulation of Arp2/3 complex-mediated actin nucleation; is a negative regulation of actin nucleation
Regulates: negatively regulates Arp2/3 complex-mediated actin nucleation
